Organism: Homo sapiens
Source: Harmonizome dataset GDSC Cell Line Gene Expression Profiles
Set type: cell line
Association: gene-cell line associations by differential expression of gene across cell lines
Measurement: gene expression by microarray

High expression (104):
SINHCAF CHMP2B PDCD2 OR2J2 SLC22A1 PROP1 IL1A AADAC PUDP TMEM40 NMT2 CDK7 JADE2 ADORA2B PIK3R4 SDHAP1 DBR1 CLDN1 MRE11 MYO1B MT1M CSE1L ASAP2 IL1RAPL1 PCNP
AZIN1 XDH MT1H MYOG MRPL42 VGLL3 DNAJB6 PCID2 CCT5 MCM4 POLM NAA30 ARFRP1 SLC25A32 POLR2K EMC2 MT1X FASTKD2 KLK13 MT1G NUP107 NUP155 STK3 CAB39 KRAS
HPRT1 ADAMTS13 NUP37 SDHA CYP24A1 TRIP13 EFHC2 PHF10 FZD6 NIT2 TMEM11 ATAD2 SPAG1 SLCO2A1 ADRB2 RPE SMU1 MLN EIF2S3 DHRS7B MCC CGGBP1 HSD11B1 PDCD6 TSEN2
F3 STX6 POLD3 RASAL2 FASTKD3 RAD54B CDC25A IL1B LAMC2 SERPINB4 DSCC1 MT1F DUS4L FHL2 ANAPC1 NEURL1 ADGRG6 NIF3L1 ITIH1 HYI KMT5A GPR87 WWC1 IL33R IMMT
RFC3 SERPINB3 EED ASAP1

Low expression (239):
HCG18, ATP6AP1, SPHK2, SLC25A14, FXYD2, GSTZ1, ARHGEF1, MCF2L, RAB33A, ANKMY1, ARID3A, IFT140, SOX12, CIC, CBLB, UBQLN2, CDK5, FRY, H2AC6, ANAPC2, KAT2B, CNOT3, COL14A1, NSF, TAF6L,
MARF1, KLHL26, BBS4, SLC35A1, RABAC1, TJP3, RAPSN, THRAP3, ZBTB17, TFF2, ZNF184, MGRN1, MCTP1, TTC3, QPCTL, EIF1AY, H4C5, EXOC7, VHL, PARP16, HSD17B10, FAM50A, CHST2, SFTPC, CIAO3,
H2BC10, MAZ, SCAMP2, YY2, STX4, C1QTNF3, H2BC12, CYB561D2, CLIC2, DUSP8, CCDC121, NECTIN1, PPP6R1, GAB2, PPP4R2, ARMC7, ATF5, PRR14, PIK3R1, MUC3B, ATP13A1, PREX2, DECR2, HDAC6, EPX,
ADGRB1, MICAL1, ABCB6, PPP1R11, FBXO31, PMP2, SMR3A, IKZF1, PDSS2, PHACTR4, GALNS, ZNF350, SRD5A3, MEGF9, MAP9, FOXN3, CLDN15, CNNM2, KDM6B, H2BC7, BTN2A1, ZNF222, LIN37, DAPK1, MST1,
ATP1A2, SPARCL1, RHBDL1, CRMP1, ZBTB22, NFKBIB, SPSB1, MAGED2, PLCH1, THUMPD1, DCT, SMTN, DCAF8, SCAND1, ASRGL1, GIMAP6, PPP6R2, ALAD, TPP1, KCNMB2, PHF21A, SYNPO2L, GRIN1, TRIM26, LMO2,
ZNF749, ZNF276, H2BC5, TSC22D4, PDK4, LYL1, GAD2, APOOL, FBRS, BCL2L10, PRPF31, H2AC15, GYG2, PMS2P4, ATM, ZNF587, SCAMP3, ANKRD6, FUT8, SLC35E2A, PLXND1, CLSTN3, TNP2, EDNRB, HYAL3,
ZMYM3, RNF113A, PCDH11X, SIRT2, CRTC1, SLC43A1, EPHA4, CTIF, EDN3, ZHX3, PTPRG, IPO13, GJA8, IL1R2, GCA, GUCY1B2, EMILIN1, TLN2, SLC17A5, ZNF668, EPN1, TBC1D13, GPC3, CCDC106, MYEF2,
DEAF1, SERPINA7, ZC3H7B, PAQR6, SARM1, PRR4, SLC24A1, CAT, BBS9, MAP2K5, TNFRSF11B, POLR2I, SLC6A12, ARHGEF18, UCP2, CYLC1, PPP2R5B, CALCOCO1, PTP4A2, ACACB, SGCD, COLEC12, MRTFA, SEPHS2, SMAD6,
KAT2A, DPAGT1, RIC8A, C1QL1, SCN5A, KIAA0232, SLC15A2, BBS1, RPS27L, MAN2B1, SLC22A17, NUCB1, MAGEH1, ZNF444, C2CD2L, TBC1D17, FBXL7, LZTR1, SRRM2, NDUFB7, GTF3C1, ZNF248, ZNF576, FCER1A, EGFL6,
MPI, MAP4K1, PHKG1, POU3F2, NADK, DNM2, STOML1, NAGLU, SOAT2, KAT8, MTOR, ADGRL3, TGOLN2, RFPL3S

Gene list: SAS
A immortal human tongue-derived cell line cell that has the characteristics: Human cell line derived from tongue cancer. Squamous cell carcinoma. TKG0470(Deposited from Tohoku Univ.). (Cell Line Ontology, CLO_0051568)
